ARID3A (AT-rich interaction domain 3A)
Homo sapiens, ChEA3 tissue library, muscle

Content: genes co-expressed with the factor in samples of this tissue

Co-expressed genes (299):
HIC2 FIGNL2 IGF2BP1 CRB2 MDK QPRT MDFI ELFN1 MGAT3 EFNA2 UNC5C BAMBI FGFR3 HAND1 TMEFF1 FGFR2 LPAR2 GALNT8 SSC4D MEX3A MACROH2A2 LINGO1 TGIF2 VANGL2 LIMD2
NINL NME4 COL18A1 DSC2 CPXM1 SALL4 SOX12 SALL2 ZCCHC3 SOX4 SINHCAF CSRP2 FSCN1 IGDCC3 EPOR WDR86 SACK1H SMO MEIS3P2 MYRF SPTBN2 DSG2 HAPLN4 PTH1R INPP5F
TMEM125 SLC25A6 TMEM88 KNDC1 RCOR2 KRT8 DIPK1B FOXP4 CERS4 SYNGAP1 ITM2C SHC2 ENTREP2 PTPRD B4GALNT4 KCNMB4 SP6 HMGA2 NOL4L SPINDOC SSBP3 PARD6G MARCKSL1 SRC PLPPR3
FAM171A1 KIF26A TMEM200B LEF1 SELENOV FBXL19 CELSR3 NIPSNAP1 PLEKHG4B PAK4 GATA5 ISL1 HAND2 EFNA4 ARID3B PHF21B CBX2 CDH3 CDC42BPG NECTIN2 NID2 IGF2BP2 TRIM71 FBN3 GSTP1
MIR1915HG ISYNA1 STX3 TRIM28 RSPO4 GPR20 HSD17B14 ZMYM3 CCNJL PAFAH1B3 CCDC183 PI4KAP2 PHF24 BIK JPH3 TUBB2B APOE KDM5B GGT1 DNMT3B NSUN7 PBX2 NELFA CMTM3 OTX2
RPP25 SLC22A17 KDR GPR143 ARID1A SULT4A1 EZR MAGED4B GUCA1A TMEM185A PRKCZ STRA6 RNASEH1P1 RP11-350D17.3 RND2 PNMA3 FREM1 BEX4 DCAF7 HNRNPA0 GATA4 MTA3 RNF44 TYRO3 ARHGEF16
PLEKHA8 ARL5B SMARCA4 LLGL2 APBA2 RPS6KA1 ARSI NUDT10 LRFN1 ZNF467 PLSCR5 EFNA1 TLNRD1 DMRTC1 UGT3A2 TRIM24 CPSF1 MCRIP2P1 COL4A6 MAGED2 VGLL4 AGPAT4 USP11 INAVA CHD4
ST6GALNAC3 ARHGAP42 ZNF48 LRRC3 MYCN DMRTC1B LIN28B COL2A1 GYG2 DHRS13 CYTH2 CENPVL1 RP11-141O19.1 TSEN54 LRRTM1 AC009133.22 ZNF702P ADAMTS20 KRT18 AFDN TSPAN6 AKIRIN1 SERPINB9 GPRIN2 RAI1
IGF2BP3 SPINT2 IGSF3 AFAP1L2 AL034550.1 RSPO2 EVX2 VTN ZNF697 E2F5 EVX1 FGD1 KIF5C EFNB3 IRF2BPL MAML3 HUNK LLGL1 EFNB1 HTR1E NXPH2 HOXD12 PLD3 ATP7B FRMD4B
PCYT1B SMAD6 GPR19 SMIM1 N4BP2 NYNRIN BCRP3 TRIM27 ELAVL1 ADGRL1 LRRC4C PHC1 MC4R PATZ1 NISCH BCL11A CLDN6 PCDH7 SPSB4 ZNF618 SLC39A2 UNC119 BCAR1 PRXL2B BEX3
SDC3 NLGN3 SH3BP1 TMEM51 PLAG1 TMEM98 IGLON5 NUAK2 KCNQ2 CENPVL3 KRT19 LRATD2 STK24 LRRC75B KDM1A DLG3 TMEM97 F11R C2CD4C YWHAZ LRRC41 MLLT3 CTAGE3P CTPS2 PJA1
CGNL1 SORD TEAD3 SLC18A3 PCDH17 NYAP1 ZNF726 SIX5 C1orf226 RADIL ADNP2 BCL9 PCDHAC1 ZSCAN1 PAQR8 ASXL3 LRFN5 PRTG COQ8B TRH TMEM141 PURG LIN28A IGF1R
